# HOXB7 (homeobox B7)

Organism: Homo sapiens
Source: TransmiR v3, literature

Activated microRNAs (2):
- hsa-mir-222: feedback loop; PMID 23400877
- hsa-mir-221: feedback loop; PMID 23400877
